intronic snoRNA processing (GO:0031070)
Saccharomyces cerevisiae, YeastEnrichr library GO Biological Process 2018

Set type: genes annotated to a Gene Ontology biological process

Genes (9):
- POP1 (ribonuclease P/MRP protein subunit POP1)
- POP3 (Pop3p)
- POP4 (RNase P/RNase MRP complex subunit)
- POP5 (RNA-binding protein POP5)
- POP6 (ribonuclease P/MRP protein subunit POP6)
- POP7 (ribonuclease P/MRP protein subunit POP7)
- POP8 (ribonuclease P)
- RPP1 (RNA-binding RNA processing protein RPP1)
- RPR2 (ribonuclease P protein subunit RPR2)
